Organism: Homo sapiens
Source: Harmonizome dataset Pathway Commons Protein-Protein Interactions
Set type: interacting protein
Association: protein-protein associations from low-throughput or high-throughput protein-protein interaction data
Measurement: association by data aggregation

Genes (74):
- UTRN (utrophin)
- IMPDH2 (inosine monophosphate dehydrogenase 2)
- TNPO1 (transportin 1)
- TMT1A (thiol methyltransferase 1A)
- TSR1 (TSR1 ribosome maturation factor)
- LMNA (lamin A/C)
- SACK1F (scaffolding CK1 anchoring protein F)
- POTEH (POTE ankyrin domain family member H)
- H2AC13 (H2A clustered histone 13)
- LAMTOR1 (late endosomal/lysosomal adaptor, MAPK and MTOR activator 1)
- RUVBL1 (RuvB like AAA ATPase 1)
- OPA1 (OPA1 mitochondrial dynamin like GTPase)
- RPL30 (ribosomal protein L30)
- NNT (nicotinamide nucleotide transhydrogenase)
- ALDH3A2 (aldehyde dehydrogenase 3 family member A2)
- PDIA5 (protein disulfide isomerase family A member 5)
- RBM39 (RNA binding motif protein 39)
- NHERF1 (NHERF family PDZ scaffold protein 1)
- IRAK2 (interleukin 1 receptor associated kinase 2)
- RUVBL2 (RuvB like AAA ATPase 2)
- SRSF11 (serine and arginine rich splicing factor 11)
- ATP5MF (ATP synthase membrane subunit f)
- MYH9 (myosin heavy chain 9)
- GET4 (guided entry of tail-anchored proteins factor 4)
- MTDH (metadherin)
- VDAC2 (voltage dependent anion channel 2)
- FLOT2 (flotillin 2)
- NDUFB4 (NADH:ubiquinone oxidoreductase subunit B4)
- FAF2 (Fas associated factor family member 2)
- LMO7 (LIM domain 7)
- SSR4 (signal sequence receptor subunit 4)
- ATP12A (ATPase H+/K+ transporting non-gastric alpha2 subunit)
- MME (membrane metalloendopeptidase)
- EEF1A1 (eukaryotic translation elongation factor 1 alpha 1)
- SLC16A1 (solute carrier family 16 member 1)
- HSPA8 (heat shock protein family A (Hsp70) member 8)
- HSPA1B (heat shock protein family A (Hsp70) member 1B)
- LONP1 (lon peptidase 1, mitochondrial)
- RPS23 (ribosomal protein S23)
- FECH (ferrochelatase)
- TUBB8 (tubulin beta 8 class VIII)
- RAP2B (RAP2B, member of RAS oncogene family)
- TM9SF1 (transmembrane 9 superfamily member 1)
- XRCC5 (X-ray repair cross complementing 5)
- KRT10 (keratin 10)
- IRAG1 (inositol 1,4,5-triphosphate receptor associated 1)
- NOLC1 (nucleolar and coiled-body phosphoprotein 1)
- DNAJB12 (DnaJ heat shock protein family (Hsp40) member B12)
- MRPS25 (mitochondrial ribosomal protein S25)
- ARMC10 (armadillo repeat containing 10)
- UBC (ubiquitin C)
- KBTBD3 (kelch repeat and BTB domain containing 3)
- CDK5RAP3 (CDK5 regulatory subunit associated protein 3)
- INPP5D (inositol polyphosphate-5-phosphatase D)
- MRPL44 (mitochondrial ribosomal protein L44)
- FAAH (fatty acid amide hydrolase)
- ARL1 (ARF like GTPase 1)
- NDUFA10 (NADH:ubiquinone oxidoreductase subunit A10)
- ZMPSTE24 (zinc metallopeptidase STE24)
- FAM234A (family with sequence similarity 234 member A)
- NDUFA9 (NADH:ubiquinone oxidoreductase subunit A9)
- CPSF6 (cleavage and polyadenylation specific factor 6)
- PCNA (proliferating cell nuclear antigen)
- FOLH1 (folate hydrolase 1)
- FAHD1 (FAH domain containing oxaloacetate decarboxylase 1)
- CLEC4M (C-type lectin domain family 4 member M)
- MTHFD1 (methylenetetrahydrofolate dehydrogenase, cyclohydrolase and formyltetrahydrofolate synthetase 1)
- NRF1 (nuclear respiratory factor 1)
- HSPB1 (heat shock protein family B (small) member 1)
- NUCKS1 (nuclear casein kinase and cyclin dependent kinase substrate 1)
- ATP6V1C1 (ATPase H+ transporting V1 subunit C1)
- RPS10 (ribosomal protein S10)
- NONO (non-POU domain containing octamer binding)
- SDF4 (stromal cell derived factor 4)

Gene list: UBAC2
UBA domain containing 2.  (NCBI Entrez Gene Database, 337867)
Link: http://www.ncbi.nlm.nih.gov/gene/337867
